CEFOTIAM
Homo sapiens, Probes & Drugs

Targets (11):
- AMPC: biochemical pActivity 4.0
- DACA: inhibitor; drug target
- DACB: inhibitor; drug target
- DACC: inhibitor; drug target
- FTSI: inhibitor; drug target
- L3MBTL1 (L3MBTL histone methyl-lysine binding protein 1): biochemical pActivity 4.55
- MRCA: inhibitor; drug target
- MRCB: inhibitor; drug target
- MRDA: inhibitor; drug target
- PBPA: inducer
- TGR: biochemical pActivity 4.5
